Organism: Mus musculus
Source: miEAA, GO Annotations indirect mature

microRNAs (25):
- mmu-miR-1198-5p
- mmu-miR-19b-3p
- mmu-miR-181a-5p
- mmu-miR-125b-5p
- mmu-miR-466p-5p
- mmu-miR-26a-5p
- mmu-miR-149-5p
- mmu-miR-124-3p
- mmu-miR-7b-5p
- mmu-miR-758-3p
- mmu-miR-362-5p
- mmu-miR-466k
- mmu-miR-24-3p
- mmu-miR-1187
- mmu-miR-466e-5p
- mmu-miR-466l-5p
- mmu-miR-466d-5p
- mmu-miR-466a-5p
- mmu-miR-17-5p
- mmu-miR-15a-5p
- mmu-miR-466i-5p
- mmu-miR-5135
- mmu-miR-511-3p
- mmu-miR-3082-5p
- mmu-miR-139-5p

microRNA set: UDP phosphatase activity (GO:0045134)
